# chemical compound accumulation: increased (methylglyoxal)

Organism: Candida albicans SC5314
Source: Candida Genome Database phenotype annotations

Genes whose perturbation gives this phenotype (1):
- GRP2 (Grp2p): null, homozygous diploid, classical genetics PMID:29017767

Parent terms: is a chemical compound accumulation: increased
